GO term: ubiquitin ligase activator activity
Species: Mus musculus
Database: Gene Ontology annotations
Description: Binds to and increases the activity of a ubiquitin ligase.
Identifier: GO:1990757
Parent terms: is a ubiquitin-protein transferase activator activity
Aspect: molecular function
Evidence codes: IBA biological aspect of ancestor; IDA direct assay; IEA electronic annotation; IMP mutant phenotype; ISO sequence orthology; ISS sequence or structural similarity

Genes annotated directly (13):
- Pin1 (peptidyl-prolyl cis/trans isomerase, NIMA-interacting 1): enables, ISO
- Rbck1 (RanBP-type and C3HC4-type zinc finger containing 1): enables, IDA (part of protein polyubiquitination; part of positive regulation of canonical NF-kappaB signal transduction; directly positively regulates ubiquitin protein ligase activity) PMID:34755089
- Entrep1 (endosomal transmembrane epsin interactor 1): enables, ISS (has input UniProtKB:Q96J02); IEA; ISO
- Pin1rt1 (peptidyl-prolyl cis/trans isomerase, NIMA-interacting 1, retrogene 1): enables, ISO
- Cdc20b (cell division cycle 20B): enables, IBA
- Cdc20 (cell division cycle 20): enables, IBA
- Fzr1 (fizzy and cell division cycle 20 related 1): enables, IBA
- Pten (phosphatase and tensin homolog): enables, IMP PMID:21241890
- Trib3 (tribbles pseudokinase 3): enables, IDA PMID:16794074
- Cdkn1b (cyclin dependent kinase inhibitor 1B): enables, ISO
- Pex12 (peroxisomal biogenesis factor 12): enables, IBA; IEA; ISO
- Skp1 (S-phase kinase-associated protein 1): enables, IEA; ISO
- Btrc (beta-transducin repeat containing protein): enables, IEA; ISO
